Transcription factor: FOXK2 (forkhead box K2) (part 1 of 3)
Species: Homo sapiens
Database: TFLink, small- and large-scale evidence

Targets (8111):
MTREX, C1orf35, KRI1, SETD4, LOC112694756, RIC8B, CCDC77, IMMP2L, PIAS1, RPS6KB2, C1orf174, AP1AR, MED20, MLEC, SPRY3, SEC14L1, IFT52, SCML2, ADAM15, SALL2, DNAJC8, TMX1, MTRF1L, FDXACB1, SAMD9,
TRIM69, F7, KPNA4, GGH, PHPT1, KAT2A, ARHGAP32, NEK11, DIDO1, THAP4, ACKR1, UQCC1, RBMXL1, CXCL16, SLC51A, THAP8, TTYH2, ENDOG, MTBP, ZSWIM8, BNIP1, TBC1D31, STK36, SEMA4C, APMAP,
C9orf43, EMC1, ANKRD24, GRIK5, ST6GALNAC4, NDUFB5, TOMM5, HMGN4, NIPSNAP2, ALG3, DPY30, WDR91, SERPINA6, ACVR2B, CEP68, ARID2, ZBTB43, MAGEB1, CYB5D1, TP53RK, TNRC6B, RTTN, CAD, SHKBP1, DPH3,
ZNF586, MTIF2, PCTP, TMEM268, BLCAP, CYTH2, FGF22, TRMT1, PBK, BRD3, SIAE, SMLR1, HOXC13, NKAPD1, MSLNL, ING2, NDOR1, RPS20, H1-3, SVBP, SHF, S100Z, NDFIP2, NEK1, ZNF138,
FAAP24, LAMB2, TRANK1, FGFRL1, STRADB, COA3, USP51, RNF144B, NUMA1, MYB, WDR46, TXNDC12, ABCF1, CYSRT1, PRORP, ATP6V0E2, HERC1, NGDN, SKP2, UBXN11, TICRR, DLG2, PIGK, NAA38, NUDT1,
ARTN, PTRHD1, ACAD8, MGRN1, MIGA1, TMEM168, SPSB3, RAB28, XPOT, RPL7L1, SLC20A1, TSPYL4, NUP93, PEMT, ZC3HC1, XRCC6, ZNF709, NUMBL, WNT9B, SHC4, TMEM161B, ZC3H10, TTC5, RAB10, PSPC1,
SLC25A25, MARCHF6, PPP1R3E, MTPAP, ASF1A, HINFP, SLC30A5, PIGH, TSLIG2, PKLR, MRPS16, ERCC6, ABCA8, SIX5, LRBA, ANKDD1B, TRIAP1, MYADM, ARAF, DHX29, CNNM3, PI4KA, LRRCC1, UBA7, DYNLL1,
CDKN1C, FAM162A, HBG1, TP53INP1, TFAP4, TRAPPC2L, PPP1R16A, UBE2K, RTCA, VMP1, ATP6V1F, TFG, BPIFB2, BORCS7-ASMT, SFPQ, SHLD2, COPS3, CAST, ZNF668, CDC73, GDPD4, TMEM50B, SLC2A4, CETN2, NUCB1,
EBF4, DNAI7, B4GALT3, SLC25A45, DUSP19, SLC2A12, TNIK, APOBR, STPG2, SNRNP25, HNRNPC, BLOC1S6, SLC2A1, MAX, HARS1, ZSCAN32, DDX10, CST11, TNFRSF9, EXOSC1, LYRM7, NAXE, DEF8, CAMKK2, OSBPL8,
ARFIP2, WTAP, GOLGA7, TRAPPC14, IFI27L1, DBNL, ZNF646, ACSL4, CARINH, MRM1, ADI1, ZNF585B, RPS17, ERLEC1, ZBTB26, XRCC4, APC2, MORN2, RAB13, TUT1, CCNG2, JOSD1, ALMS1, ABT1, ABCF3,
STX10, GABPA, RMND1, UVRAG, CCDC90B, APC, ACTR3C, RPL9, ZNF581, SCFD2, OMA1, NELFE, NUS1, MEF2B, MICAL1, AKT2, TRPM4, PSMB3, ZDHHC16, SENP5, UBXN8, ZNF649, NDUFB7, IZUMO1, CHURC1,
ZNF212, TSPAN4, EXO1, PPP2R5C, BRSK1, EP300, ACBD3, UCN2, PTPN12, OSBP, BTD, MCU, GPATCH3, NARS2, ZNF263, DPEP2, HOXB6, NAA20, INTS6, NXT1, RAB30, EIF2AK1, SLC35D1, PAAT, PCSK7,
GRHPR, AK6, IDH3G, RRS1, UPF2, CARS2, AFG1L, ST6GALNAC1, FIP1L1, WDR6, H2BC5, SLC35F5, SLC25A3, GUSB, NEMP1, FLNC, VTI1A, ZBTB5, XXYLT1, RELN, ARIH1, PLSCR1, APOL4, DCUN1D4, BTN3A3,
BAG1, KRR1, GNAI2, SLC26A2, TELO2, SENP7, BRD2, AGT, LARP7, OSBPL7, MAFK, TBCCD1, CWC25, KLB, NEK2, NR2C1, TNFRSF21, PIDD1, ERI2, SPIN2B, OR2F1, LMAN2L, RPAP1, MRPL2, PRIMPOL,
PLA2G6, RBM45, NCAPD3, TRAJ27, PAM16, CSNK1G1, IL37, DDO, APOL2, SMIM19, DHX57, DHCR7, ZNF613, RGL1, HNRNPF, S1PR5, VPS26A, ADPRS, SNRNP27, FAM124B, EIF3I, PSMC5, CACYBP, LAMTOR4, PC,
TIGD4, PTPDC1, YLPM1, INO80D, PRPF19, PLSCR4, E2F1, C18orf54, DBI, CCDC146, CD300H, CCDC42, GP6, ADAM11, RSPH3, EIF2A, MAP1LC3B, CRAT, CRYBG2, BNIP3L, FASTKD3, PLCB1, WASF2, ARSB, AMBRA1,
CYP3A43, MED6, ANXA2R, OLA1, GPX4, ELP6, S100A13, TMEM247, GPBP1, ZNF197, SLC19A2, C9orf72, GTF3C3, TIMM10, C1GALT1C1, SLC38A7, NUP153, ACP5, ZNF888, POLK, TMEM14C, AP4B1, SHFL, SAP30L, CNIH1,
DNM1L, KLHL12, SNRNP200, SNRPA1, LTA4H, NT5M, CFAP161, TOR1A, DDX28, ATG4A, FOXO3, SCLY, CCDC181, MEX3A, ETFRF1, ATP6V1C1, METTL25, GABARAPL1, CT45A10, MYO9B, TAL1, DHODH, RBM26, UFD1, TRAPPC4,
XRN2, PRELID3A, APOA2, UBAP2, SLC35G1, TCTA, ZNF547, TCEA1, TXNDC16, DAPK1, PRKCE, MBIP, SPOP, EMC4, ESCO1, WDR24, KAT2B, MRRF, WSB1, DIPK2A, STAP2, GTF3C2, CCDC106, TARBP1, TEFM,
PSTK, DCTPP1, WIPI1, ZNF816, CSNK2A1, RSRC2, ETV2, EIF2AK3, ESYT2, FAM149B1, DALRD3, OAZ3, EEF1AKMT4, LIPT1, RBBP9, ARL15, VPS54, BIN3, LMO4, TRGV1, MVB12A, ARAP1, CDIN1, DUSP13B, ITPRIPL2,
CSRNP1, SUGT1, CALM2, DEPDC5, C8orf33, IDH1, CTDSP1, RPL22L1, MIOS, GAB3, PRKN, SETD2, ARHGEF3, SUPT16H, CR1L, ARL4A, GLYR1, PCBP4, LRPPRC, GIPC2, FKSG62, NFKBIB, PRPF31, ZNRF3, CLDN7,
SLC7A7, CCDC194, GBA2, E2F4, EMP3, SLC5A6, RGCC, ZNF778, CDC42EP4, COQ10B, ZNF524, CREBRF, AIDA, SEC24C, STOM, DESI1, MICOS10, ZNF140, PHYHIP, SPATA1, PLK3, RNASEH2B, RUBCN, AP5Z1, RAN,
LUC7L3, RANGAP1, LRRC47, BCDIN3D, RPGR, ZNF233, SCP2, MAPK1IP1L, KPNA7, ZFYVE9, AKAP17A, RC3H2, GRK6, CCDC192, NR1I3, SNAP29, DNAJC25-GNG10, MTOR, NAIF1, SLC44A1, CNOT7, POP1, PPM1F, ANKRD13C, MRPL15,
SUPT4H1, SHOC2, TBX3, HYAL2, HOXB2, TTC21B, TFPT, CFAP74, KAT7, TRAPPC10, SLC16A13, WNK2, ATP6V0A1, AAMDC, APBA3, TEDC1, BTN2A2, TMT1B, SIVA1, ATP11B, ZNF596, UBA6, NUDT2, FUCA2, ACE2,
ANKS1B, PNMA8A, TTC7A, RTL9, ACP3, CTSF, CFLAR, TRA2A, ZBTB3, RTN2, PRPS1, TJP1, TREX2, ZNF484, IGF2BP3, ZNF805, ZNF710, DCAF1, NOP56, ACYP1, HM13, ABL2, EVA1B, SOCS2, RDH13,
NFKB1, TIGD5, RTKN, PRUNE1, PPP6R1, RNF169, ODAD3, POU2F1, PBX2, SPG21, SLC41A2, INTS12, RAI14, SMIM7, ATM, TPP1, BET1L, RETREG2, ZNF620, C9orf40, RPL19, NAE1, ZFP92, NUFIP1, LENG1,
LRRC14B, RPL22, EIF3F, PIGT, MNAT1, SGTB, BANP, PCBD2, YWHAZ, ZDHHC18, NAA80, HERPUD2, STIL, UQCRQ, SF3A3, LETM2, CUEDC2, AMBP, MAPK14, SLC12A2, RBM19, NR1D2, MS4A18, SEC14L5, ZNF202,
ADAT3, HSPA9, SMAD4, CKAP2, CD58, DGKA, LYL1, ENO2, IL5, ZNF562, ZFP36L2, ACAA1, CSDE1, AGL, FXYD5, TMEM175, PDZK1IP1, ZNF410, H2AZ1, IL17RD, PABIR3, B9D1, RPS25, BICRAL, RAB1A,
SLC25A23, POLDIP3, RAB33B, NMT1, TLR1, KIF20B, SECISBP2, ATAD2, MLLT3, C22orf46P, RAB5IF, ART3, HVCN1, ABCA2, MYD88, TOMM6, CWC15, MAFF, DXO, TSPAN13, CD164, PTDSS1, ISLR2, DUSP21, CIMIP5,
CDC16, ZNF529, HOXB7, TRAPPC12, GTF2H5, PTMA, TYW5, ENAH, RNF113A, BLOC1S4, ANXA11, GPR31, FASTKD4, ATG101, ACTR3, PTGDR2, DDIT3, PITHD1, CD22, ZKSCAN2, TMBIM4, PDHX, EIF2S3, GALNT11, MBD6,
SS18, TDRKH, KYAT1, VPS37A, OBSL1, HMGXB4, DLEC1, GADD45A, BCAR3, RANBP9, ETFA, LGALS8, ZNF57, SLC25A13, ZNF704, GFM2, RHEB, ZNF205, WDR5B, SLC27A1, GLE1, ITPK1, TPM3, AFF1, PRDX2,
ARHGAP40, STAG1, DIS3, SOX12, FAM20C, CAPS, DNAJC12, WDR70, JMJD1C, FAN1, SUSD3, ZNF175, SHLD3, DBN1, YWHAB, RPS5, GTPBP4, TUBE1, MACROD1, CD274, JUND, ELP3, CXCL1, NDUFAB1, GUK1,
ING1, IQCH, TPRN, NSMCE2, TAX1BP1, GPN3, IFT140, RNF168, PCID2, GPR3, FNIP1, LMBRD2, LIMD1, MVD, EXOC3, MOV10, LNX2, YEATS4, PLEKHA8, ZNF514, DHRS1, TCEAL8, TMEM116, ULK4, GPR155,
THBD, PDCD2L, SCLT1, CLVS1, POLR2M, PSMA7, CXXC1, ARHGAP25, UTP11, PICALM, TXNL4B, ACTRT3, SLC5A11, YWHAQ, EIF1B, FZD9, ZFAT, RBM12B, ZNF609, ARL5B, DPAGT1, RPS6, MRPS11, RINL, TTLL7,
CTNNAL1, TMPRSS4, NAPA, BAG6, ENO1, SAGE1, ZNF292, C1orf116, BRI3, RPL5, PUS3, GAL3ST4, TNFRSF10A, CDCA7L, RRP8, INTS13, BFSP1, TUSC3, MINDY3, POLR3K, CMC4, SDAD1, GDF11, NEK9, CDCA5,
KLRC4-KLRK1, CIAO2A, HACE1, STARD6, ZNF165, ELK4, SLC12A9, COA5, UBC, SLC9A6, R3HCC1L, PRR13, PLK5, SIRAL1, PRMT1, FBRS, HDLBP, SMIM10, SCIN, IFT38, OTUD5, FSD1, MISFA, ZNF706, PNRC1,
ZNF274, PTGS1, NET1, NUTF2, SPPL2A, USP32, ACAP3, TMEM204, RWDD2B, APOF, YIF1B, PGS1, XAB2, USP42, LRRC28, GIPC1, PSENEN, B3GALNT2, CFAP69, MESD, SEPTIN2, AKR1A1, PPM1B, TEX2, RPLP0,
ARF5, TRPM7, LETMD1, SNAI3, ZNF283, SARS2, BATF, ZP3, UBE2S, ATP6V1D, PITX1, OBI1, UCP2, ZNF75A, ERI1, NSUN3, POLD3, GLIPR1L2, LENG8, NEDD4L, MKRN3, AKR1D1, EEF1AKMT4-ECE2, SLC26A1, LRRIQ3,
TAF6L, CARS1, ZFTRAF1, H2AC12, TMEM212, WDR83OS, PARP6, TPD52L2, ANKRD50, NUP85, LRATD2, THOC5, SUCLA2, HLTF, KCNT1, RIDA, MAPK7, LIN54, HMGA2, DVL3, SMCHD1, CLTCL1, ZNF335, NME1, SMG6,
PAFAH1B3, WHR1, GLMP, MPZL3, GABARAPL2, ZNF226, RUNX1, CLIC2, TRMO, GZF1, TBCK, EIF4G1, SLC6A19, RNASEL, HARBI1, LTBP1, C2orf68, SLC1A4, CATSPERE, ARFIP1, HELZ, LDAF1, ST3GAL6, PYURF, PROS1,
NSMCE3, ZFAND6, ART5, SZRD1, FST, TSLIG1, ZNF497, SUMO1, SLC35A5, PLXNB2, OSGEP, MXD3, ITGB5, LCA5, MPV17L2, ZFAND3, ZNF320, TAF1, RTN4IP1, HAUS2, CCHCR1, GNG4, AP4M1, RIGI, KATNA1,
ZC2HC1C, CYCS, DR1, PUS1, CCDC171, ARRB1, EIF4B, PABPN1, PHF1, IRF2BPL, SNRPD3, FZR1, RBSN, TM2D3, RFXAP, OTUD3, INKA1, NABP1, RBM43, CCNE1, TRMT10C, DMAC2L, MXRA7, BBS1, HOXB3,
TMA7, CUTA, TFB1M, C5orf34, NIPAL3, INTS4, MAGEA8, DRAXIN, STK40, RNASEH1, KCNH5, MTX2, ABITRAM, MBD3L1, ASAP3, NDUFB9, SCN4B, KLHDC9, MRM2, CCDC61, ZNF564, PLEKHJ1, UNKL, PTGR1, DBF4,
ARPC5, UBQLN2, ZNF181, MAGEF1, POLG2, EYA2, KIAA1958, FBXL16, EMC8, MAF1, ZPR1, PBXIP1, ABHD18, NDUFA8, ATP5F1E, DYNLRB2, ARHGAP42, NHSL3, CCDC116, NCOA4, MAPKAPK3, PPP1R3G, CAPN10, SMIM13, ZNF507,
PIBF1, UAP1, MEGF8, EMC3, NEURL1, SNRPD1, SFT2D2, MAPKAPK5, BAG4, ELF1, MNS1, CENPH, NTHL1, MALSU1, ZNF333, TSNAX-DISC1, PRXL2C, MAP3K12, NLE1, SOD1, ISX, MRPS18C, ITSN1, VWA8, TAF8,
ANKRD11, POLR1F, LYSMD1, ECPAS, MC5R, SP2, MYL6B, GAK, CCNI, ZNF559, KANSL2, ANKIB1, PRKACA, WIPF2, ZBED8L, TMEM126B, CTSH, CLIC1, ELMOD2, NCAPH2, RANBP3, THAP7, U2SURP, PGBD3, AAK1,
CERS2, ZNF441, CCDC92, ALPL, ANAPC13, PPP1R15B, FGL1, DGAT2, RNF41, NBAS, RNF217, RNF44, GPCPD1, KMT2E, PEX19, IL17RA, KIFC1, TFAM, MIGA2, DEF6, H4C1, SENP6, TRAPPC3, STAR, C2orf92,
TMEM106B, ATP2C1, SKIC3, SLC41A3, BRPF1, FCRLA, PDE6D, H2AC4, DOHH, CCDC167, SLC9A8, ZNF785, SNX4, PLXNB1, OXLD1, FUZ, TMEM203, BICD2, PSMD14, HIF1A, IGLV3-32, MXD1, RBM38, TTC23, SNRPG,
FIS1, CDKN2C, ERAP1, NHP2, TPX2, SPEG, ZNF217, MMP14, LCP1, NATD1, TCEANC2, REXO2, CHMP4B, G2E3, AHNAK2, TDP2, FASTK, NEU1, LSM5, E2F3, WDPCP, CUL5, DAZAP1, HTD2, U2AF2,
SLC9B1, RNASE4, TAB1, MYO18A, NPAT, PHLDB2, ATOSA, ZC3H6, ATP13A1, COMMD2, GTF2H4, PPWD1, NSMAF, ATPAF1, SH2D3A, ZCCHC7, DCAF17, PEX3, PHOX2A, TRUB1, PIK3R2, C6orf62, ARHGEF5, IKBKB, MRPL47,
CHAMP1, KLF5, TAF12, CYP4F12, SUPT5H, CPN2, GTF3A, TCTN3, TBC1D22A, CLIC4, MTPN, VPS11, HAPLN4, LRP10, TTC34, PELI2, ECE2, ZNF707, ZNF503, REXO1, CSF2RA, ZNF627, GOLGA4, PRPF40A, YAE1,
DNMT1, ELF2, PHOSPHO2, TRIM23, NUCB2, SMIM22, RER1, ALS2, EHF, MTHFS, LRRC8B, CYB5R1, SNX13, ANKHD1-EIF4EBP3, METTL26, ARHGEF2, CTH, AARS2, SMUG1, VPS41, HNF1A, ACTB, CSTPP1, ATP7A, HSPA1A,
ADAR, MRPL36, PDXDC1, RMI1, SF3A2, RABEP2, FCAMR, TBPL1, RPS6KC1, CDK11A, SDF2L1, POLH, SLC38A12, ATP2B1, EVI5L, PTRH2, AP5S1, CAPNS1, SNAPC3, SMARCA5, ATG9A, OTUD6B, LDAH, DHX8, NFATC3,
SLC8A2, MCUR1, PSRC1, FCHO1, SKP1, WDFY3, KPNA2, PEX5, ABCB10, PIGY, RAVER2, MDH1, DHX35, DLEU1, TRIM47, AHI1, FUNDC2, MBNL2, TTC17, PRRC2C, SNRPB2, MRPL58, CPSF7, ARHGEF12, DLX2,
USP38, PSMD7, MTR, LIFR, URB2, RAB7A, CPSF6, PRKD3, COPS5, RUSF1, SH3GLB1, ABCB8, ISLR, VPS4A, TLE3, MRPS12, DNA2, ACHE, PCDH12, IRS1, HOMEZ, ADARB1, CORO1B, PARP4, TIMM9,
LITAFD, SLX9, PLSCR3, IER2, ST7, GTF2E2, IRF2BP2, C3orf86P, CTSD, CRYM, DCUN1D3, TFDP2, DDX6, PLRG1, KRT10, CEP70, M6PR, LRTOMT, CNOT2, SEPTIN5, CLCN3, ABI1, FAM117A, TIMM21, CLASP1,
PNKD, MECR, EFCAB12, CMC2, ZNF784, KHSRP, TMEM221, RCC1L, RAD51, NPTN, HBA1, SIGLECL1, BAIAP3, HIGD1A, GEMIN8, NDUFB6, CTU1, ILF2, ESRRA, FAM199X, WASHC5, CEP126, TRPS1, SCD, TMEM272,
DNAJC17, NDUFV1, NLRP6, SAMD10, MROH8, SRRD, C6orf120, MFAP4, GPS2, EEF1AKMT3, CREB3L2, MORF4L1, VWA3B, CPD, HERC4, CYB561D1, ST3GAL2, BAZ2A, SCO1, MGST2, MAP4K1, VPS29, ELOF1, TSC22D1, ASB1,
TMED5, PHF5A, ZC3H8, ZFPL1, BPGM, EED, CA11, VAMP3, PLEKHH3, CHFR, FDFT1, ENTR1, BANF1, ATP5MC3, PSMC2, UBE2I, TCF7L2, CEMP1, GPR183, SCGB1A1, RNF32, RUSC2, INPP5B, SCAF4, ECT2,
C2, HYCC2, NFYA, ITPR1, CBX5, GNPAT, MID1IP1, SLC39A1, DHRS7B, AGPAT3, SPINT2, ABCA1, AUNIP, DVL2, RRAS, STX18, TEX261, MRPL37, EPHB4, SEC24A, ZNF556, TRMT5, PRPF3, F11, SELL,
FAM89B, NUDC, KIAA0513, SIGLEC6, TNFAIP1, CTF1, CALHM5, PCOLCE, SLC33A1, PHB2, NLRC4, TCP11L1, WIPI2, CAPS2, ACOX2, COPB1, GNAI3, CNOT4, KCNN4, ACACB, ZNF655, KHDRBS3, TAFA2, HOMER1, ENOX2,
NOP14, TTC19, DIAPH1, PIP4K2B, PSME3, KXD1, RPS4Y1, LYRM9, ZNF195, DUS3L, OSER1, MBLAC2, ACP1, SEM1, NAP1L5, NXT2, RPL29, ZNF25, S100A2, CCDC117, TPR, CHMP4A, VPS50, CDK4, RNF10,
TMCO1, COMMD7, ZNF444, ATP5MC1, ERMAP, FRA10AC1, ZBTB7B, PCGF2, TFAP2A, KCTD16, DOCK11, LIN7C, ACOT13, ATXN7L1, ZFAND4, CLN3, FRYL, RABGGTA, MINK1, RAB2B, TTBK1, EIF2B3, TTC1, HILPDA, STXBP5,
SPCS1, CLTA, MYBPHL, SZT2, IL2, SDHAF1, FMC1, OSGEPL1, C19orf47, RNASE11, FIG4, IER5, YOD1, NIPA2, MIIP, FASTKD1, DMXL2, B4GALT1, PHF13, POLB, DCAF8, ACSM1, ENTPD5, CEP63, CNTRL,
ERI3, NAF1, SENP2, MDC1, HPCAL1, ZNF625, PAFAH2, RBM25, GPATCH8, SCN1A, ADD2, MAT2A, TIMM29, HLX, RPF1, KPNA6, IQSEC1, SNRNP48, RBL2, RAB5B, TCFL5, ZNF260, MANEAL, AIFM1, EHMT1,
SEPTIN11, HRC, CNOT10, IFIT3, FAM168A, TMEM41A, CRADD, DCAF15, LHPP, TPM2, PIK3R4, ERBB3, KMT2D, PDCD10, NPM1, EEF1E1, UST, FAM228B, TMEM70, NSA2, CCDC71L, MRPL44, PAX6, RIC1, NNMT,
CHMP5, MED29, ZKSCAN4, ATP6V0D1, SEPTIN6, IMPDH2, TOMM20, KDM8, CCN3, SOS1, DOLK, RPRD1B, DNAAF6, TBC1D8, MUC16, ANGPTL8, SLC3A2, ZNF440, MZT2B, PURA, TOR2A, RCC2, SERINC5, HGH1, ZNF692,
ZC3H12A, KDF1, GET4, CNST, OTUD4, CDK5RAP1, RABGAP1, EEF2, THAP9, COX16, GOSR1, ANAPC7, JSRP1, KMT5A, KLHL38, RASA4, SDHD, NAA30, SLC35C1, NDUFAF1, ZNF510, SPRY4, YIPF4, MAU2, MAMDC4,
TIMMDC1, DEAF1, PDPK1, BACH2, TMEM94, ING3, SPAST, KAZN, PIERCE1, ZFYVE26, ITGA7, REG3A, METTL3, MRPL49, F10, TTI2, FUT2, MRPL32, ICE1, ENY2, PPP6C, GPBP1L1, CLIP1, SCYL1, ABHD11,
DNAAF9, PDGFB, MDM2, COMMD6, MRPS35, RASSF6, RPS13, GRN, MEF2A, CDA, PAN3, DECR1, FAM114A2, SPTLC1, PIK3IP1, XPO6, HNRNPAB, PPP6R2, TSR3, STEEP1, SLC30A6, MBD5, CCNB3, PRPF6, ALOXE3,
STK31, SNF8, MAP4K3, CFAP77, HSPA1B, CLSTN3, POLQ, ABHD8, TXNRD2, RPL14, DHX33, WDR48, DNAJC24, SREBF2, SOCS4, CYP27A1, ORMDL2, NOPCHAP1, RWDD2A, HSPA1L, RBM12, LTAP1, MAZ, PCF11, UNC45A,
SLC16A3, RFC2, HACL1, RITA1, GLG1, MUS81, SLC25A53, DCAKD, SPIRE2, SCAMP2, TAF1D, CHPF2, BAK1, MAPDA, TOR1AIP1, DDX19A, KLRC2, CACNB3, MED26, AGO1, PBRM1, ELP5, FANCA, CHPT1, TRIM58,
TK1, UBE2D3, GTF2B, FTSJ1, ZBTB18, TIGD1, P2RY1, TNRC18, KLHL23, SLC19A1, VWA3A, SNX3, MKNK1, CD53, WBP1L, CKS1B, RPL27, TDG, RPS16, NAB2, ABCC3, SMPD1, E4F1, CPEB4, PPP6R3,
MATR3, PIK3AP1, DDHD2, AHCYL1, DNAJC27, NUDT4, EVA1C, DRAM2, MTHFD1L, PTGR3, DEDD, CCDC28A-AS1, NHLRC4, TMEM62, PHB1, CISH, ANXA4, PLCXD1, DHX37, PTGES3, SLC18B1, COPE, MYC, TCAIM, TTBK2,
NIT1, PRAG1, HDAC6, ZBTB22, SNRNP70, RTP3, SAMD15, NCK1, RRM2B, ZNF615, GXYLT2, KDM4A, NDUFAF5, HNRNPUL2-BSCL2, UNG, DSCR8, DAPK2, TMEM192, TIMM10B, C6orf52, JPH4, SPRY1, RBM48, CWC27, ZNF391,
PANK1, PCBP2, BLVRA, GMPR, HPS5, CNKSR3, GIT2, POLR2H, KCTD10, ANKS4B, NXPH4, GABRE, GTF2F2, SHB, NVL, UBXN1, RNF182, ZNF215, ZNF174, NDUFA11, ABCC5, TRIB2, UBE2F, CD72, UBL7,
NOTCH2NLA, HTATSF1, ATAD3A, DCTN3, C2CD2, FBXO8, SLC25A6, CILK1, TTI1, DRC12, THBS3, MICOS13, CHML, WDR81, WDR55, CD69, GATAD2A, CAVIN2, HIGD2A, MAOA, ZNF185, CENPP, DCP2, UNC50, C1orf54,
ATP5MK, FAM161B, DSE, TACO1, KEL, C11orf98, KRAS, NDUFB3, PLA2G4C, RPL24, LBX2, MRPL4, IFT56, MBD4, CDC40, TRAK1, COLGALT2, NR0B2, PRR14, ELAVL3, PIF1, SUPV3L1, NEU4, SIRT6, MED8,
EXOSC7, RIMOC1, ZDHHC2, LNP1, METTL14, INCA1, ADRM1, RPP38, CDK12, CDK19, UBE2V1, LRRC59, SLAIN2, PDIK1L, HID1, ELK3, ITGB3BP, KCTD3, EXOC3L1, HDDC2, ANGPTL4, SLC35E2A, ULK3, RPL35, UBR7,
SCAP, RRP1, SCG3, COX15, SPC24, SARNP, ZDHHC6, SRP54, IREB2, KLK1, MGAT5, CFAP298-TCP10L, ARAP3, ATP23, CCDC78, LIN7B, NT5DC3, CXCL3, TYMS, NFIX, ARL2, NR6A1, MAT1A, HYKK, SLC7A8,
EVI5, ABCB9, TMCC3, SUCLG1, ECH1, H2AC7, RBM23, GALNT9, TPRG1L, BTN3A1, TP53, CARD10, SLC25A26, PPP1R9B, RLIG1, UVSSA, IL17RC, BBS7, TGIF1, GCN1, HSPBP1, GPT2, C2orf76, ZNF513, GPR137,
IGHMBP2, AIMP1, GINS3, FOSL2, LYZ, ZNF256, TOB1, NIFK, GLRX2, POLR3F, USP39, CERS5, UFSP1, SFT2D3, ZNF747, ABCA3, SLC37A3, FUT9, GPKOW, DUSP11, TMEM208, LYSMD4, USF1, MYO9A, DNAAF11,
SLC35B4, ZNF765, H2AC25, COG4, POC1B, TMEM131, PDE4A, PLPP6, YTHDF1, SLC35E4, DCK, TCN2, HRH1, ALDH16A1, CD2BP2, MDH1B, NR1H2, TMEM259, PPP1R8, F2RL2, RPE, PRTFDC1, MED18, CD68, ST3GAL5,
FERRY3, WDR36, SMC2, SLC38A2, FBXO31, TANK, PDE12, PPFIA3, GSTM4, CCDC85B, P2RX7, ZNF619, SCYL3, EML2, TAF7, ZNF695, ATP5MF-PTCD1, ZNF420, RPP25L, GRIK4, FOXM1, PGBD2, UBE2A, ISYNA1, FPGT,
NSD3, DHRS11, PLD6, LZIC, DCTN2, IRS2, KIAA1143, STK3, SASH1, SEPTIN7, PSAP, POLR1C, CBX4, FLCN, LLPH, TLCD1, C7orf25, PHF20, ARMC10, RARS2, RPS24, CDK2AP2, PIGO, FBXL3, ADGRV1,
MAGOH, CENPA, BHLHE40, STX5, ACP2, ALG2, ITFG2, URI1, DDX55, HCFC1R1, RB1, TMEM69, SINHCAF, BRWD3, RBM18, TMEM127, LIG1, COMMD3-BMI1, IDI1, C1QL4, CENPM, AIM2, SNAPIN, TPD52L1, OCA2,
MYO19, SEPTIN10, ARMCX5, ZSCAN5A, AHSG, IFRD2, EIF4ENIF1, CORO7, AMH, ARHGAP45, FAM76B, VCPKMT, KAT14, CWC22, UXT, C19orf44, SYNGR4, COQ8B, ACAD10, DHRS3, MAP3K8, TMEM161A, GNPDA2, RHBDL1, WWP2,
CHMP7, MAGEA12, PAFAH1B2, SLC6A12, KCTD18, CA1, SPTAN1, PIK3CG, SH3YL1, PSIP1, PFDN5, TBC1D17, APOM, SYNCRIP, VEZF1, PUM1, CYLD, APOD, ZFYVE1, IFT46, EFTUD2, SLC25A12, TM7SF2, DUXB, P4HA2,
MARF1, ATF1, NTAQ1, IDH3B, TAF15, BRCC3, TMEM222, RAP1GDS1, CIAO1, C2orf42, CDC37L1, FAM161A, UBXN2B, PSMA4, MBD1, ASF1B, HCFC2, MDP1, TAOK3, RPLP1, GTSF1L, FHL3, INO80B, SACK1A, SLC25A32,
NDUFB2, RPL13A, KBTBD4, DHX36, CEP44, ZNF598, ADAMTSL4, RNF166, NEK7, EEF1AKMT1, NQO2, SUCO, NOL6, TMF1, CCSER2, RPS14, ZNF628, IFT70A, CFAP43, ZYG11A, ANG, MTHFR, PPIH, KCNAB2, SCO2,
PPM1K, SIPA1L3, AASDH, DOP1B, DPM3, UBR1, RPS27, OPN4, ZNF121, SLC43A3, RASIP1, ATG2A, RPL36AL, RPL39, DPY19L4, ZNF551, FKSG49, CCNH, BMF, C10orf71, PPP2R5B, STAG2, PPID, NUP54, BDH1,
JRKL, OTUB1, VMA22, GNL1, ATRIP, PIGN, CCDC12, ST6GAL1, YWHAG, ZFP36L1, RANBP6, TMTC3, TTF1, MYNN, CAMKMT, MAN2A2, BTG2, TMEM126A, OGT, PLEKHH2, CHMP2B, SLC25A19, SEMA4A, DUSP12, DLC1,
QSOX1, IFTAP, SARAF, SELENOM, NBPF11, FRAT2, AVL9, PRMT2, TMBIM6, CYP4F3, MAK16, TRA2B, ATPSCKMT, FUOM, DZIP3, KNOP1, TRBV14, YPEL2, PNO1, TMEM167A, DDX27, RHCE, ETV1, NDUFS2, ROBO1,
CCDC43, RAPGEF2, CRELD1, PTCH1, C4BPB, LCORL, CD70, SDHA, CYP46A1, CHCHD5, MTCH1, UBA52, TMEM128, INAFM1, LUC7L2, ASMTL, RRAGB, EIF3B, NECAP1, MED30, EME1, TLR10, C1RL, AGPAT5, NOP9,
WDR19, QTMAN, H2AC11, RPL36A-HNRNPH2, PLEKHM3, CUTC, HAL, GCNT3, MOB3A, DDIAS, ZBTB17, SGSM2, EPS15, FOXP4, IKZF5, FRMD6, BCL2L13, GSE1, RNF157, SLC39A14, ZBTB2, PSKH1, TM9SF1, ZNF425, CPM,
POU3F2, CFAP68, EXOSC5, FKBP15, HROB, WDR59, ZNF593, FZD4, TEF, SP5, ZWINT, SP8, CEP131, GNLY, SMIM15, MTMR14, ZNF557, ZNF623, GPI, NLK, DYRK1B, SLC25A18, TIMM17A, SLC67A1, KIF21A,
CCDC186, DKKL1, CHST11, BUB1B, HJURP, AP2B1, ATP6V1H, BCL3, IRF2BP1, WDR62, VGF, RAMAC, NOP10, THADA, RPL18, CREG1, DLL1, NGEF, POLR1G, GIPR, TIPIN, BRAF, TMEM9B, TRAV2, CCDC30,
SPDYC, SANBR, FXR2, URM1, PTPN23, RNPS1, PGM2, RNPEPL1, ARPC4-TTLL3, NRBP1, MAGI1, CNOT12, TOM1L2, OIP5, RMND5A, PDPR, KTI12, RTL10, IQCC, ZFHX3, EHMT2, EPN1, GGPS1, DLGAP5, CEP57L1,
TUBB2A, RAD23B, CHD4, FAM174B, TP53BP1, RAD52, LYVE1, SRM, WSCD2, CECR2, SNRPF, BCAS2, HMGB1, ANO1, TNK2, SMAD6, EIF3H, CCPG1, GOLGA6L7, PEX6, UGP2, ATXN3, CYB5R5, UBE2V2, STX6,
CDKN1B, TRIM29, RPL41, ZSCAN29, PEF1, RPL37, IP6K2, IRF6, ERLN, ZNF587B, CFAP410, CBLN3, LSM1, JPH2, ARID3A, RHBDD3, MTNAP1, ZKSCAN8, NPHP4, CPED1, UBE3D, SELENOF, ZAR1L, SMC3, TTLL4,
HACL2, SLC22A7, YKT6, HDHD2, EIF2S2, QTGAL, CARD8, KLK10, KIAA1191, PTPN11, MRPS10, CDCA4, XRCC1, SNX25, IL34, SECISBP2L, VPS33A, UEVLD, ABHD10, PGM2L1, DIMT1, NLRP2, UBE2N, SLC71A1, MPRIP,
RNF34, SLC50A1, YIPF7, FAHD2A, ATP6V1E1, ZNF674, CENATAC, KPNA5, OBSCN-AS1, CHUK, BCL7C, MSX1, HYCC1, PROSER1, MTRF1, MCCC1, SF3B6, TSC2, UBE2H, BBX, RPRD1A, DMWD, YTHDC1, ADAP2, ZZEF1,
CALY, ZMPSTE24, RBBP7, PHC3, USP16, SLC36A1, ATOSB, STK10, PCBP1, MAGIX, CENPF, ST7L, CDK5, NUP210, ACYP2, CCDC47, ERP29, ZNF358, PRICKLE3, NCAPG2, DNAJA2, DAP3, POU2F3, SLC30A1, USP9X,
SLC9C2, LAMP1, ERO1B, TET1, PARP3, JMJD6, PTEN, RALY, USP49, DPP8, MAP2K7, MRTO4, RNPC3, KIF23, WDR53, DNAJC13, SLC16A5, SLC6A4, ZNF276, PPP1R14B, PJA2, SIKE1, FRRS1, SEC11A, MCRS1,
CEP89, ZNF148, HELB, SLC43A1, MAP4K5, FAM193B, MACO1, RNF212B, DNAJC10, MRPS23, SPOCD1, DEDD2, RALGAPB, MAN1A2, SRSF7, TJAP1, HSPB2, IMPA1, APOO, TMEM198, EGLN3, ZNF354B, FBXO5, TM2D2, ISCU,
PI4K2A, STK26, RNF20, OGN, TBL1X, PSMD5, RPL15, TIMM13, TPP2, GNL3L, UBP1, TOX4, CSTF3, TAFAZZIN, BKGD, NDUFAF4, LARP4, TMEM187, CEP83, NUP42, KBTBD3, FAM133B, SEMA6C, ZNF43, NBPF3,
BRD10, GSTCD, PXMP4, AURKAIP1, RBMX, SPRYD4, MAGOHB, CTDSPL, PRSS27, PDCD6, FTCDNL1, GLCE, ASH1L, SPPL2B, SFXN2, UBE3C, RAB5C, AFG2A, DGCR8, SORBS1, EPB41, SHLD1, EEIG1, PAX8, CAMK2D,
USP1, CCL26, YPEL5, CCDC107, EIF3A, CCDC163, PDLIM1, PPP5D1P, YTHDC2, FAHD1, MORN4, SNAP23, MPDU1, STC2, POLR3B, CLK1, YME1L1, SPART, UQCRC2, FHOD1, NCDN, KLK12, ACTR6, TMUB2, SAP30BP,
ADK, NGLY1, CTNND1, IGFL4, CAB39, DUS4L, KCTD5, TACC1, HES4, TMC6, SLC26A11, PGAP4, CYTH1, ZMIZ1, CDKL4, ODR4, PTDSS2, ZNF221, TTC38, NEURL2, DNAJC30, PPP2R1A, PARPBP, WRNIP1, GLS2
